Organism: Mus musculus
Source: Enrichr library Allen Brain Atlas
Set type: genes expressed above or below the brain average in a brain structure
Resource: http://www.brain-map.org/

Up-regulated or higher (301):
Abcb9, Ablim2, Acvr2b, Adamts13, Adcy4, Adcy5, Adora2a, Aif1l, Alox15, Anapc13, Ankrd60, Apol6, Arg2, Arhgap10, Arl13b, Aurkb, B3gnt2, Barhl1, Bcr, Btg3, C10ORF10, C12ORF50, C15ORF52, C16ORF95, C1ORF234,
C6ORF165, Calr3, Capn9, Cbr3, Cckar, Ccl19, Ccm2, Ccnb1, Ccrl2, Cd19, Cd96, Cdc42ep3, Cdca8, Cdh17, Cdhr3, Cdk19, Cdk20, Chmp1b, Chn2, Chrm4, Clhc1, Clip4, Clvs1, Col5a2, Cox15,
Cry2, Cryba1, Crybg3, Ctu1, Cyld, Cyp11a1, Cpn1, Cyp1b1, CYP3A7, Dcbld1, Dek, Dgkb, Dmrt1, Dnajb11, Dolpp1, Dpf1, Drd1, Drd2, Dyrk1b, Eaf2, Ears2, Ecsit, Eefsec, Efhc1, Efhc2,
Egr4, Enam, Entpd8, F2, Fasl, Fastkd5, Fbxl16, Fbxo32, Fbxo48, Fgf8, Filip1, Foxl1, Gbp7, Gcnt3, Glcci1, Glce, Gnal, Gnb5, Gng7, Gnrh1, Gp9, Gpbar1, Gpr142, Gpr149, Gpr152,
Gpr26, Gpr6, Gpr83, Gpr88, Gprin3, Grap2, Gsg1l, Guca1a, Gucy1a1, Gucy2d, Habp2, Hand1, Hhipl1, Hltf, Hmg20b, Hoxd3, Hsd3b1, Htr1b, Htr4, Htr5a, Iapp, Id4, Ifrd2, Il1rl2, Il20,
Il2rg, Il5ra, Immp2l, Impa2, Irak3, Isl1, Itga5, Itgb8, Ivns1abp, Kazn, Kcna5, Kcnip2, Kcnj4, Kcnk2, KIAA1462, Kif18a, Klhl2, Kprp, Ldlrad3, Lenep, Lime1, Lingo3, Lmo1, Lrrc1, Lrrk2,
Lrrtm3, Mageb16, Magt1, Mchr1, Mcm4, Mep1a, Mepe, MGC50722, Myo1b, Nab2, Necab2, Neto1, Neu4, Ngef, Nlrp9b, Nphp1, Nr0b1, Nr2c2ap, Nts, Nup93, Or2b11, OR5J2, Osbpl8, Otof, Oxsm,
Padi4, Pard3, Patj, Pbld1, Pcdha6, Pcdhb12, Pcdhga7, PCDHGB3, Pde10a, Pde6a, Pde7b, Pde8b, Pebp4, Peli1, Penk, Pik3c2b, Pirt, Pkhd1, Plac1, Plekha5, Pnpla1, Polr3d, Pou2af1, Pou3f4, Ppil3,
Ppp1r2, Ppp1r7, Ppp2r2a, Pptc7, Prkcb, Prr15l, Prss46, Psapl1, Pttg1ip, Rarb, Rasd2, Rasgrp2, Rgs20, Rgs8, Rgs9, Rhebl1, Ric8b, Riiad1, Rnase4, Rnasel, Rnpepl1, Robo1, Romo1, Rps13, Rps6ka5,
Rrad, Rragd, Rtp2, Rubcnl, Rundc1, Rwdd2b, Sbno2, Sele, Sema5b, Serpina9, Sertad4, Wbp4, Sh2b2, Sh3rf2, Shq1, Slc22a1, SLC22A24, Slc22a3, Slc25a24, Slc26a5, Slc28a2, Slc43a1, Slc6a14, Slpi, Smg5,
Smyd1, Smyd3, Smyd5, Snip1, Snx11, Snx25, Spata13, Spats1, Speg, Spry2, Stil, Strn, Stx11, Sytl5, Tac1, Tacr1, Tbc1d30, Tbc1d8, Tcf15, Tmem125, Tmem213, Tmem220, Tmem239, Tmtc1, Tnnt1,
Tnrc18, Tomm70a, Top1, Trerf1, Trim40, Trim8, Trip6, Trps1, Usp28, Ust, Utrn, Vldlr, Vrk2, Vwa5a, Wdpcp, Wdr55, Wfdc9, Wfs1, Wnk4, Wnt2, Ybx1, Zbed3, Zbtb2, Zbtb8os, Zfp516,
Zswim6

Down-regulated or lower (300):
Gjb6, Podxl2, Prdx1, Ifi35, Naxe, Ano10, Oat, Gng3, Nme2, Setd5, Fxyd5, Aatk, Wsb1, Bcat1, Sh2d3c, Ywhaq, Csf1, Nalf1, Zmat2, Or51s1, Lmtk3, Xkr9, Nars1, Marchf11, Dtx1,
Dgkq, Efna5, Fzr1, Stard4, Olig1, Ephb3, Gpr179, Ltn1, Sin3b, Fxyd7, Bcap31, Atp8a2, Pou5f2, Ywhah, Eeig1, Clk3, Acad9, Or56a4, Prdm5, Sptlc2, Arhgap44, Kansl3, Spag8, Zmat4, Agpat4,
Wdr1, Smad7, Ift81, Hyou1, Sat2, Gdi1, Kcna2, Kcnc2, C21ORF91, Lmo4, Ate1, Tra2b, Sgo2a, Olig2, Birc6, Ubr4, Rps10, Clu, Sema4g, Uqcr11, Mocs3, Npdc1, Cat, Lgmn, Wdr77,
Rps15a, Tpt1, Frmd4a, Fam149a, Aldh7a1, Glb1, Qki, Emb, Or11h6, Wnt9a, Iqsec1, Meaf6, Synj1, Hint3, Cdh22, Adprh, Tubb2a, Mtss2, Ube2j1, Fasn, Mmaa, Msn, Cd63, Ndufc1, Gatad1,
Caskin1, Adamts1, Ncald, Cadm3, Auh, Des, Ebf2, Pygb, Sqle, KIAA0930, Hes7, Akr7a5, SERPINA3, Gyg1, Acsl5, Hectd2, Col4a1, Hsp90b1, Mapk11, Zic4, Polr2a, Slit2, Prep, Ctps1, Cnr2,
Klf7, Pea15a, Rabac1, Sec24d, Hdac7, Tbkbp1, OR7A17, Nol10, TAZ, Aldob, Flt1, Ubfd1, Ankrd24, Rit2, Tmem145, Eml2, Gnas, Dnajc6, Scnm1, Iqcj, Usp25, Tspan6, Klhdc2, Hspd1, Arhgap27,
Selenop, Rnf6, Crls1, App, Pgap4, Septin2, Phf20, Hdac3, Syt13, Itsn1, Ankrd13d, Glrb, Rpl37a, Slc35e3, Dip2a, Me1, Rps8, Caprin1, Kndc1, Tcea2, Stam, Taf1, Slc22a4, Pop4, Cd81,
Trpc4ap, C2ORF72, Abhd8, Klhdc10, Ccdc82, Scg3, Cds2, Fez1, Insig1, Ly6e, Trim3, P4hb, Dusp10, Slc35b1, Rwdd2a, Dstn, Rps26, Cib2, Resp18, Ywhaz, Wdfy3, Capns1, Pla2g12a, Fgf13, Psmb7,
Atp6ap2, Lsamp, Jam3, Smyd2, Irak1, Stmn2, Abhd14b, Prox1, Pcdhgc4, Tulp4, Mast1, Flnb, Taf6l, Pcna, Pex11b, Cacna1g, Ctbp1, Gp2, Aifm3, B3GNT1, Ppp1r14c, Rere, Actr10, Synj2, Fkbp4,
Ly75, Pepd, Zbtb4, Tspan3, Nap1l3, Gria4, Itgb1, Nmnat2, Cpeb2, Pals1, Rpgrip1, Anln, Ulbp1, Mib2, Hsf4, Tmt1a, Cby1, Ifnk, Eps15, Pcyox1, Sirt2, Rimklb, Spns2, Tmem242, Scarb2,
Cd83, Marchf7, Snx14, Thsd4, Plp1, Clptm1l, Pex5l, C5ORF51, Zfp664, Grik1, Gabrg2, Cfdp1, Tead1, Pdgfra, Slc7a5, Alg2, Pnkd, Acadl, Khdrbs2, G6pc3, Rhbdd1, Sfxn5, Nap1l4, Lamp1, Hspa8,
Npas1, Lamtor2, Cast, Oaz1, Prepl, Psmc1, Brd9, Ttll5, Elovl6, Hk1, Cd82, Krt26, Ube4a, Kif5a, Tubb2b, Eef2, Nckipsd, Ppm1a, Rragc, Fzd2, Cct8, Laptm4a, Atp6v1g2, ZNF398, Pfdn2

Gene list: plexiform layer of TuStr
